Organism: Homo sapiens
Source: Enrichr library lncHUB lncRNA Co-Expression
Set type: genes whose expression correlates most with the named gene across public RNA-seq samples
Resource: https://amp.pharm.mssm.edu/lnchub/

Genes (100):
ADCY7, ADGRE2, AGO4, ARHGAP9, ARL17A, ARRDC5, ATG16L2, ATP8B4, BAHCC1, BIN2, C11orf21, C16orf54, C20orf203, CARD8, CCDC200, CCDC62, CD300LB, CD300LF, CD33, CFP, CLEC12A, CNTRL, DNAH1, DOCK2, DOCK8,
DPEP2, DYTN, EBLN2, EVI2B, FAM186B, FLI1, FMNL1, GAB3, GAPT, GCSAML, GOLGA8H, GOLGA8J, GOLGA8K, GOLGA8M, GOLGA8N, GOLGA8O, GOLGA8Q, GOLGA8R, GOLGA8T, GPR141, HACD4, HEMGN, HSF5, HSH2D, HTR1F,
IKZF1, INPP5D, IRAK3, ITGA4, KMT2D, LINGO3, LRRC37A, LYL1, MACROH2A1, MPHOSPH9, MYO1F, NBEAL2, NCKAP1L, NFE2, NLRC3, NPIPB9, NUTM2G, OGT, OR2AK2, OR2L2, OR2L3, OR2L5, OR56B1, P2RX1, PADI4,
PARVG, PIK3CG, PIK3R6, PLCB2, PRAM1, PRKCB, PTPRC, RAB37, RASGRP2, RASGRP4, RGS18, RIPOR2, RNF24, S100Z, SPN, SRGN, TEC, TEX52, TMC8, TMEM106A, TMEM71, TSPAN32, TSSK4, TXK, WDFY2

Gene list: LINC00211
